Organism: Homo sapiens
Source: miEAA, miRTarBase mature

microRNAs (8):
- hsa-miR-130b-5p
- hsa-miR-143-5p
- hsa-miR-3944-5p
- hsa-miR-4303
- hsa-miR-4707-5p
- hsa-miR-4762-3p
- hsa-miR-6741-3p
- hsa-miR-7156-3p

microRNA set: C22orf24
